Organism: Mus musculus
Source: miEAA, GO Annotations indirect mature

microRNAs (1):
- mmu-miR-24-3p

microRNA set: regulation of corticosterone secretion (GO:2000852)
